Organism: Homo sapiens
Source: Enrichr library lncHUB lncRNA Co-Expression
Set type: genes whose expression correlates most with the named gene across public RNA-seq samples
Resource: https://amp.pharm.mssm.edu/lnchub/

Genes (100):
REC8 TERB1 ZCCHC13 MRPL23 TOPAZ1 CT47A4 CT47A2 METTL26 CT47A9 TPTE CT47A12 TSPY10 NDUFA3 TSPY8 BECN2 TSPY4 QTGAL NAA11 TUBA3C OR6S1 CSAG3 PINX1 ZIM3 PUSL1 NPIPB15
CBLL2 SSX1 SLCO6A1 MGAT4D CT47A1 XAGE5 RHOXF2 ELOB RHOXF2B CHRD NTHL1 CSAG2 OR1D5 DCAF4L2 NAPRT NFILZ FAM186A DEFB107A GSTT4 KRTAP1-4 OR9Q1 DPM2 PAGE5 CRISP2 SYCE1
CT47B1 CT47A3 OR2B3 DEFB116 ENTPD2 SLC66A1 EME1 TXNDC12 TSPY2 OR6C65 OR5AP2 PAGE2 C20orf173 OR51V1 ADCK5 LYG2 SLC36A3 ZNF593 HS3ST6 TSPY3 PRAMEF18 CCT8L2 CT47A8 SHH CSAG1
CT47A10 SLC19A4P CT47A11 CT47A5 TSPY9 PGP TMPRSS12 OR8H2 PAXX TAF11L14 OR4D9 OR6C75 TSPY1 CT47A6 FAM174C FASTK CT47A7 PKD1L3 ATP5F1D KRTAP27-1 OTOP1 OR4K14 OR12D3 MCRIP2 SSX3

Set: LINC01017
